microRNA set: rhythmic synaptic transmission (GO:0060024)
Species: Homo sapiens
Database: miEAA, GO Annotations indirect mature

microRNAs (129):
hsa-miR-103a-3p, hsa-miR-105-5p, hsa-miR-106a-3p, hsa-miR-106a-5p, hsa-miR-106b-3p, hsa-miR-106b-5p, hsa-miR-107, hsa-miR-10a-5p, hsa-miR-10b-5p, hsa-miR-122-5p, hsa-miR-1250-3p, hsa-miR-128-3p, hsa-miR-1287-5p, hsa-miR-130a-3p, hsa-miR-130a-5p, hsa-miR-130b-3p, hsa-miR-141-3p, hsa-miR-142-5p, hsa-miR-144-3p, hsa-miR-152-3p, hsa-miR-153-3p, hsa-miR-155-3p, hsa-miR-155-5p, hsa-miR-17-3p, hsa-miR-17-5p,
hsa-miR-181a-5p, hsa-miR-181b-5p, hsa-miR-181c-5p, hsa-miR-182-5p, hsa-miR-18a-5p, hsa-miR-190b-5p, hsa-miR-193a-3p, hsa-miR-193b-3p, hsa-miR-19a-3p, hsa-miR-19b-3p, hsa-miR-200a-3p, hsa-miR-200a-5p, hsa-miR-200c-3p, hsa-miR-200c-5p, hsa-miR-205-5p, hsa-miR-20a-3p, hsa-miR-20a-5p, hsa-miR-20b-5p, hsa-miR-21-3p, hsa-miR-21-5p, hsa-miR-214-3p, hsa-miR-216a-5p, hsa-miR-216b-3p, hsa-miR-217-5p, hsa-miR-22-3p,
hsa-miR-221-3p, hsa-miR-222-3p, hsa-miR-23a-3p, hsa-miR-23b-3p, hsa-miR-25-3p, hsa-miR-26a-1-3p, hsa-miR-26a-2-3p, hsa-miR-26a-5p, hsa-miR-26b-5p, hsa-miR-29a-3p, hsa-miR-29a-5p, hsa-miR-29b-3p, hsa-miR-29c-3p, hsa-miR-301a-3p, hsa-miR-301a-5p, hsa-miR-301b-3p, hsa-miR-302a-3p, hsa-miR-3144-3p, hsa-miR-32-5p, hsa-miR-3201, hsa-miR-320a-3p, hsa-miR-34a-3p, hsa-miR-3652, hsa-miR-3658, hsa-miR-3671,
hsa-miR-370-5p, hsa-miR-376a-5p, hsa-miR-377-3p, hsa-miR-382-5p, hsa-miR-425-5p, hsa-miR-4272, hsa-miR-429, hsa-miR-4328, hsa-miR-4430, hsa-miR-4505, hsa-miR-4653-3p, hsa-miR-4711-3p, hsa-miR-4791, hsa-miR-486-5p, hsa-miR-492, hsa-miR-494-3p, hsa-miR-494-5p, hsa-miR-511-3p, hsa-miR-518c-3p, hsa-miR-519a-3p, hsa-miR-519c-3p, hsa-miR-519d-3p, hsa-miR-520d-5p, hsa-miR-524-5p, hsa-miR-543,
hsa-miR-548ac, hsa-miR-548as-3p, hsa-miR-548av-3p, hsa-miR-548bb-3p, hsa-miR-548d-3p, hsa-miR-548h-3p, hsa-miR-548z, hsa-miR-5580-3p, hsa-miR-574-5p, hsa-miR-5787, hsa-miR-603, hsa-miR-607, hsa-miR-6074, hsa-miR-638, hsa-miR-6512-5p, hsa-miR-652-5p, hsa-miR-6826-5p, hsa-miR-6842-3p, hsa-miR-6867-5p, hsa-miR-718, hsa-miR-744-3p, hsa-miR-7853-5p, hsa-miR-7856-5p, hsa-miR-8485, hsa-miR-889-5p,
hsa-miR-92a-1-5p, hsa-miR-92a-3p, hsa-miR-92b-3p, hsa-miR-93-5p
